Organism: Sus scrofa
Source: Gene Ontology annotations
Aspect: biological process
Evidence codes: IEA electronic annotation; ISS sequence or structural similarity

Genes annotated directly (1):
- DMRT1 (doublesex and mab-3 related transcription factor 1): involved in, IEA; ISS

GO term: male germ cell proliferation
The multiplication or reproduction of male germ cells, resulting in the expansion of a cell population.
Identifier: GO:0002176
Parent terms: is a germ cell proliferation
